Kinase: CLK3 (CDC like kinase 3)
Organism: Homo sapiens
Source: KEA3, HIPPIE library
Content: binding partners from HIPPIE

Interacting proteins (88):
- AHCYL2 (adenosylhomocysteinase like 2)
- APP (amyloid beta precursor protein)
- BCLAF1 (BCL2 associated transcription factor 1)
- CDC37 (cell division cycle 37, HSP90 cochaperone)
- CLK2 (CDC like kinase 2)
- CLK3 (CDC like kinase 3)
- EED (embryonic ectoderm development)
- ELAVL2 (ELAV like RNA binding protein 2)
- ESR2 (estrogen receptor 2)
- FKBP5 (FKBP prolyl isomerase 5)
- GEMIN2 (gem nuclear organelle associated protein 2)
- GPATCH8 (G-patch domain containing 8)
- GSPT2 (G1 to S phase transition 2)
- HNRNPC (heterogeneous nuclear ribonucleoprotein C)
- HOXB6 (homeobox B6)
- HOXB7 (homeobox B7)
- HSP90AA1 (heat shock protein 90 alpha family class A member 1)
- HSP90AB1 (heat shock protein 90 alpha family class B member 1)
- JMJD6 (jumonji domain containing 6, arginine demethylase and lysine hydroxylase)
- KPNA2 (karyopherin subunit alpha 2)
- KPNB1 (karyopherin subunit beta 1)
- KRTAP10-3 (keratin associated protein 10-3)
- LARP1 (La ribonucleoprotein 1, translational regulator)
- LBR (lamin B receptor)
- LRRC1 (leucine rich repeat containing 1)
- LUC7L (LUC7 like)
- LUC7L2 (LUC7 like 2, pre-mRNA splicing factor)
- MAGT1 (magnesium transporter 1)
- MEPCE (methylphosphate capping enzyme)
- MOV10 (Mov10 RNA helicase)
- NEDD4 (NEDD4 E3 ubiquitin protein ligase)
- NRDC (nardilysin convertase)
- OAS2 (2'-5'-oligoadenylate synthetase 2)
- PABPC1 (poly(A) binding protein cytoplasmic 1)
- PABPC1P2 (poly(A) binding protein cytoplasmic 1 pseudogene 2)
- PNN (pinin, desmosome associated protein)
- PPHLN1 (periphilin 1)
- PPIG (peptidylprolyl isomerase G)
- PRMT1 (protein arginine methyltransferase 1)
- PRMT5 (protein arginine methyltransferase 5)
- PRPF38B (pre-mRNA processing factor 38B)
- PSME3 (proteasome activator subunit 3)
- RBBP6 (RB binding protein 6, ubiquitin ligase)
- RBMX (RNA binding motif protein X-linked)
- RBMY1A1 (RNA binding motif protein Y-linked family 1 member A1)
- SAFB2 (scaffold attachment factor B2)
- SCRIB (scribble planar cell polarity protein)
- SDCBP (syndecan binding protein)
- SIRT1 (sirtuin 1)
- SLAMF7 (SLAM family member 7)
- SNIP1 (Smad nuclear interacting protein 1)
- SNRNP70 (small nuclear ribonucleoprotein U1 subunit 70)
- SRPK2 (SRSF protein kinase 2)
- SRRM2 (serine/arginine repetitive matrix 2)
- SRSF1 (serine and arginine rich splicing factor 1)
- SRSF10 (serine and arginine rich splicing factor 10)
- SRSF12 (serine and arginine rich splicing factor 12)
- SRSF7 (serine and arginine rich splicing factor 7)
- SRSF8 (serine and arginine rich splicing factor 8)
- SUMO1 (small ubiquitin like modifier 1)
- SUMO2 (small ubiquitin like modifier 2)
- SUMO3 (small ubiquitin like modifier 3)
- SUV39H1 (SUV39H1 histone lysine methyltransferase)
- TERF1 (telomeric repeat binding factor 1)
- TERF2 (telomeric repeat binding factor 2)
- THRAP3 (thyroid hormone receptor associated protein 3)
- TINF2 (TERF1 interacting nuclear factor 2)
- TNIP2 (TNFAIP3 interacting protein 2)
- TNPO3 (transportin 3)
- TOPORS (TOP1 binding arginine/serine rich protein, E3 ubiquitin ligase)
- TP53 (tumor protein p53)
- TRA2A (transformer 2 alpha homolog)
- TRA2B (transformer 2 beta homolog)
- TRIM25 (tripartite motif containing 25)
- U2AF2 (U2 small nuclear RNA auxiliary factor 2)
- UBE2O (ubiquitin conjugating enzyme E2 O)
- USP11 (ubiquitin specific peptidase 11)
- USP7 (ubiquitin specific peptidase 7)
- USP9X (ubiquitin specific peptidase 9 X-linked)
- USP9Y (ubiquitin specific peptidase 9 Y-linked)
- VIRMA (vir like m6A methyltransferase associated)
- YWHAG (tyrosine 3-monooxygenase/tryptophan 5-monooxygenase activation protein gamma)
- YWHAH (tyrosine 3-monooxygenase/tryptophan 5-monooxygenase activation protein eta)
- YWHAZ (tyrosine 3-monooxygenase/tryptophan 5-monooxygenase activation protein zeta)
- ZC3H13 (zinc finger CCCH-type containing 13)
- ZC3H18 (zinc finger CCCH-type containing 18)
- ZNF263 (zinc finger protein 263)
- ZNF638 (zinc finger protein 638)
